microRNA set: negative regulation of translational initiation in response to stress (GO:0032057)
Species: Homo sapiens
Database: miEAA, GO Annotations indirect mature

microRNAs (62):
- hsa-miR-4282
- hsa-miR-196b-5p
- hsa-miR-21-5p
- hsa-miR-526b-3p
- hsa-miR-214-3p
- hsa-miR-130b-5p
- hsa-miR-3973
- hsa-miR-208a-3p
- hsa-miR-302e
- hsa-miR-208b-3p
- hsa-miR-302d-5p
- hsa-miR-520c-3p
- hsa-miR-93-5p
- hsa-miR-335-5p
- hsa-miR-376b-5p
- hsa-miR-875-5p
- hsa-miR-2117
- hsa-miR-6809-3p
- hsa-miR-7856-5p
- hsa-miR-372-3p
- hsa-miR-376c-5p
- hsa-miR-106b-5p
- hsa-miR-3658
- hsa-miR-641
- hsa-miR-192-5p
- hsa-miR-4753-3p
- hsa-miR-30b-5p
- hsa-miR-215-5p
- hsa-miR-520f-3p
- hsa-miR-222-3p
- hsa-miR-4677-5p
- hsa-miR-520e-3p
- hsa-miR-26b-5p
- hsa-miR-520h
- hsa-miR-4777-3p
- hsa-miR-519d-3p
- hsa-miR-520a-3p
- hsa-miR-499a-5p
- hsa-miR-302c-3p
- hsa-miR-106a-5p
- hsa-miR-4804-3p
- hsa-miR-302b-5p
- hsa-miR-4720-3p
- hsa-miR-342-3p
- hsa-miR-373-3p
- hsa-miR-375-3p
- hsa-miR-548c-3p
- hsa-miR-4273
- hsa-miR-520b-3p
- hsa-miR-20b-5p
- hsa-miR-17-5p
- hsa-miR-20a-5p
- hsa-miR-30c-5p
- hsa-miR-3617-5p
- hsa-miR-7156-5p
- hsa-miR-520d-3p
- hsa-miR-6739-3p
- hsa-miR-302a-3p
- hsa-miR-302d-3p
- hsa-miR-1283
- hsa-miR-520g-3p
- hsa-miR-302b-3p
